# Occupational Diseases

Organism: Homo sapiens
Source: Comparative Toxicogenomics Database

Marker or mechanism genes (12):
- ERCC2 (ERCC excision repair 2, TFIIH core complex helicase subunit): PMID 16889696
- PON1 (paraoxonase 1): PMID 22800774
- CARD8 (caspase recruitment domain family member 8): PMID 24142982
- ALB (albumin): PMID 23791970
- CYP2D6 (cytochrome P450 family 2 subfamily D member 6 (gene/pseudogene)): PMID 16737584
- CYP1A1 (cytochrome P450 family 1 subfamily A member 1): PMID 16737584
- TGFB1 (transforming growth factor beta 1): PMID 24142982
- PIGA (phosphatidylinositol glycan anchor biosynthesis class A): PMID 37271276
- TIMP2 (TIMP metallopeptidase inhibitor 2): PMID 24142982
- MPO (myeloperoxidase): PMID 15576619
- NQO1 (NAD(P)H quinone dehydrogenase 1): PMID 15576619, 15727169, 17178637, 9230185
- XRCC1 (X-ray repair cross complementing 1): PMID 15612468

Identifier: MESH:D009784
